Organism: Homo sapiens
Source: Enrichr
Each entry lists genes read from a pathway figure of a published paper.

## PMC4293489 F1
Genes: MYD88, LBP, TIRAP, CD14, TLR4

## PMC3544113 F1
Genes: SOCS1, STAT6, REL, TNF, MAP3K14, RELB, JAK2

## PMC6778255 F8
Genes: CD4, STAT1, STAT2, JAK1, JAK2

## PMC3624606 F1
Genes: G6PD, TIGAR, G6PDX, MYC, PTEN, RICTOR, GLS

## PMC3545532 F2
Genes: GSK3B, GCLC, PTEN, FYN, BACH1

## PMC3546058 F1
Genes: APP, ABCA1, PPARA, ALPP, CFH, PPARG, ALPI, CFB

## PMC3546685 F1
Genes: PCNA, FEN1, NEIL3, XRCC1, NEIL2, NEIL1

## PMC3577635 F2
Genes: AXL, PIK3CA, MET, PDK1, GAS6, EGFR

## PMC3547110 F3
Genes: TEC, TRAF6, GAB2, BTK, BLNK, NFATC1, PLCG2

## PMC3547636 F2
Genes: CXCL8, SRC, ANXA1, STAT3, FPR1, EGFR

## PMC3547956 F6
Genes: PURB, RELA, PURA, ADK, OGT

## PMC3548018 F2
Genes: SRC, CD74, CXCR2, MAPKAPK2, CXCR4, MIF, TNF, CD44

## PMC3548977 F1
Genes: SMO, HHIP, MYC, BCL2, PTCH1, IGF2, GLI2, GLI1

## PMC3551337 F3
Genes: BCR, SYK, E2F1, CDK2, BTK, PTEN, PDK1

## PMC3551464 F1
Genes: RELN, DAB1, CDH2, SIAH2, ASTN1, ASTN2

## PMC3552454 F4
Genes: APCS, MYD88, IL21, APC, STAT1, NOD2, TNF

## PMC3552512 F3
Genes: MYC, EEF2, RICTOR, MTOR, POLI

## PMC3552883 F8
Genes: BECN1, MAPK3, EIF2AK3, MAPK1, MCL1, ATG5

## PMC3552884 F8
Genes: EEF2K, DDIT4, EIF2AK3, MTOR, ATF4

## PMC3553500 F7
Genes: TRADD, GAPDH-PS15, TNF, TRAF2, TAB2, TAB1, GAPDH

## PMC5796897 F3
Genes: ACLY, TG, FASN, LPL, MMUT, CD36

## PMC3555197 F1
Genes: ABCG8, ABCA1, BAD, ABCG1, ABCG5, LDLR

## PMC7203913 F9
Genes: G6PD, PXN, G6PDX, RPE, GSS, NADK, PGD

## PMC3557298 F4
Genes: TF, NPR1, BIN2, TRF, EBF1, EBF2, BAK1

## PMC3557433 F1
Genes: TG, UCHL1, IRS2, UCP2, BAX, SIRT1, NDRG2, MAFA

## PMC3558493 F8
Genes: PAK1, APC, ERBB2, RAC1, CDC42

## PMC355855 F10
Genes: SMAD3, SMAD2, SMURF2, SMURF1, SMAD7

## PMC3558870 F1
Genes: SOCS3, GHR, IRS1, GRB2, JAK2

## PMC6646053 F1
Genes: CR1, CD59B, CD59, CD46, VTN, CD55, CD55B

## PMC3559989 F6
Genes: CENPE, SP1, ROCK1, VHL, PTEN, S100A4, S100A11-PS, S100A11

## PMC3560376 F2
Genes: MYD88, IL21, TH, CCL22, CCL20, TLR9, CCR6, DLL4

## PMC3560469 F2
Genes: ACE2, ACE, DAP, TYR, AGT

## PMC7595665 F3
Genes: HGF, XPO6, TFEB, HNRNPD, SIRT2, CALM1

## PMC3822435 F3
Genes: PTEN, BRCA1, BRCA2, BRAF, KRAS

## PMC5068231 F7
Genes: IL6, CPB1, IFNG, TNF, NOS2, TLR4, C3

## PMC7058704 F1
Genes: ATG3, ATG101, ATG10, ATG7, ATG5, ATG13, ATG12

## PMC3562241 F6
Genes: SMO, IHH, PTCH1, RUNX3, RUNX2

## PMC3562293 F2
Genes: PC, LPL, RAC1, MTOR, LPA

## PMC3562679 F1
Genes: MYD88, TRAF6, LBP, CD14, TLR4

## PMC4144112 F1
Genes: SMAD3, MMP2, MAPKAPK2, SMAD1, ENG


Collection: PFOCR Pathways 2023
